Transcription factor: ZNF101 (zinc finger protein 101)
Species: Homo sapiens
Database: ChEA3 tissue library, hematopoietic
Content: genes co-expressed with the factor in samples of this tissue

Co-expressed genes (300):
RP11-616M17.1 PDE4C IQANK1 DNAJC22 PRKN TSLIG3C SLC1A6 CCDC27 CHST6 MOGAT3 TSPAN10 TLCD2 DISP2 DRAXIN MPLKIP PLPP2 HCAR1 MOBP TFAP4 THSD7A SSTR2 PIP5KL1 CA5A DACT3 FBXO48
NPFFR1 HMGB1P39 TPO SAMD5 PROSER3 ADAMTS4 CYP2B6 C5AR2 PPP1R13L RIMS2 SLC28A2 ARHGEF4 ZNF843 ZNF382 TMEM134 LGSN ZNF556 WTIP SYNPO2L SLC29A4 SVOP CHST5 USHBP1 TMEM130 TYRO3
TCF23 SLC1A2 CELA2A TMC7 SLC14A2 CAMK2B PLA2G4C ZNF774 ATP6V0D2 SLC25A16 FBXO27 SCRG1 HAP1 LASP1NB ASB18 ERP29P1 CCR4 HAMP MYO15A ATCAY BCAS4 PRSS27 ZNF793 ANKS4B GLB1L3
ZBTB8B ZDHHC8BP LRRC74B CPT1C BEND2 SLITRK2 DNAL1 GTF2IRD1 GGT6 ARPIN LGI1 SHISA2 COLEC12 ADRB3 AS3MT RBM22P2 AC073065.3 CACNA1A PKD1L2 MAPK13 ZNF713 GALNT16 AC016712.1 SCN3B ZNF483
ZNF554 GJC1 PDP2 PRR27 TACC2 CCDC40 CCDC198 ONECUT3 HES2 ACTR3C DENND2A CCL16 KLF2P4 C2orf92 WNT9B FLJ42102 ZNF283 MYH7B YWHAQP5 MGAT4C CA6 RP11-364L4.1 A2ML1 GHR FBLIM1
CNDP1 TMPRSS11B SCIN GTF2IRD2 ZNF557 ADGRF1 DFFB ZNF114 PSPN RPLP0P2 DENND2C SYP KSR2 LRTOMT PCDHA5 AACS HINFP SLC35E3 RERG FER1L4 CCNB3P1 OPA3 RP1-296G17.3 ADAM29 HSPA2
RP11-286N22.8 LRTM1 CFAP74 C9orf85 UQCRHL BMPR1A KLLN SLC16A10 GALNT9 KRT15 PLXDC1 A1BG TPTE2P2 CFAP251 RPP14 SULT2A1 SH2D3A DAPK2 ABCB5 FUT2 AL354828.1 MARVELD3 KCTD19 ZNF674 SLC47A1
KB-1980E6.2 STPG1 DNAAF1 RP11-111M22.2 TRIM72 FITM2 MOCS3 PPP5D1P MANSC1 NPHP1 ITIH5 ZNF519 CATSPERB MTND4P30 SPACA6 NRXN3 RP5-928E24.4 MTFMT SLC36A2 ZNF880 LRMDA KIR3DX1 ZNF19 SRGAP3 RP11-354K4.1
CTRC DNAJC5B RP5-961K14.2 GFOD2 OTUD7B DMAC2L RILPL1 SCN2B LRCH3 DMWD FARP1 FRMPD1 MAPT CYP4F8 ANKS1B TUBB4BP4 RP11-58E21.1 RP11-382D8.5 WDR31 CDH17 BCAM CCBE1 GSTT4 SLC60A2 APBA3
KREMEN1 AC006509.7 RP11-113I24.1 PCDHA10 CATIP SHISA9 STRA6 TERB1 RGS9 KCNH6 LINC03042 MAGED1 SLC13A5 RFTN2 AC005281.1 C3orf70 SPIRE2 NANOG ZNF969P ZNF490 HSD17B2 FGD5P1 TNNT2 APOC1P1 PGBD5
CDKL5 AC009967.3 KCNJ6 COX6B2 MRPS17P1 TIPE1 DNAH7 CREG2 PTGIR SLC24A2 CYP1A2 FBXL8 RAB36 COL9A1 ITGA1 ADGRG2 CLDN4 LYPD5 MCMDC2 ZNF716 CNN1 RNF207 AC110926.4 TRPV3 DNAH2
SPECC1L-ADORA2A ZYG11A KLB RP11-586D19.1 STMND1 ZBTB8A ANKRD30B MIR9-1HG TRIM73 RBFOX3 SLC7A14 WFDC1 AL049794.1 EYS RP11-307A17.2 TMEM213 CLCN2 P2RX5-TAX1BP3 NOS1 PEX26 INKA2 PCDHB1 TBXA2R GREB1 AP4S1
